Phenotype: RNA modification: decreased (tunicamycin)
Species: Saccharomyces cerevisiae S288C
Database: Saccharomyces Genome Database phenotype annotations
Parent terms: is a RNA modification: decreased

Genes whose perturbation gives this phenotype (2):
- ICE2 (Ice2p): null, classical genetics, reduction in UPR induction by the ER stressor tunicamycin, based on a decrease in splicing of the HA PMID:34617598
- TIM8 (protein transporter TIM8): null, classical genetics, reduced levels of spliced HAC1 mRNA levels, indicative of less severe ER stress in the null mutant t PMID:40001574
